Set: CFB
Species: Homo sapiens
Database: Harmonizome dataset Pathway Commons Protein-Protein Interactions
Description: complement factor B. This gene encodes complement factor B, a component of the alternative pathway of complement activation. Factor B circulates in the blood as a single chain polypeptide. Upon activation of the alternative pathway, it is cleaved by complement factor D yielding the noncatalytic chain Ba and the catalytic subunit Bb. The active subunit Bb is a serine protease which associates with C3b to form the alternative pathway C3 convertase. Bb is involved in the proliferation of preactivated B lymphocytes, while Ba inhibits their proliferation. This gene localizes to the major histocompatibility complex (MHC) class III region on chromosome 6. This cluster includes several genes involved in regulation of the immune reaction. Polymorphisms in this gene are associated with a reduced risk of age-related macular degeneration. The polyadenylation site of this gene is 421 bp from the 5' end of the gene for complement component 2. [provided by RefSeq, Jul 2008] (NCBI Entrez Gene Database, 629)
Link: http://www.ncbi.nlm.nih.gov/gene/629
Set type: interacting protein
Association: protein-protein associations from low-throughput or high-throughput protein-protein interaction data
Measurement: association by data aggregation

Genes (177):
PROS1, PDE4B, MIA2, SAA2, DCD, FGB, C9, C4BPB, KRT5, AP1M1, LBP, SLA2, CFD, SAA4, SGO2, CABLES1, CAMTA1, APOM, KRT10, PHC3, SETX, RLF, IGDCC4, ZNF292, CHKB,
GJC2, CNOT1, CEP44, C4BPA, AHSG, PALB2, HPX, PRSS3P2, KRT13, SPATA31A7, LUM, SERPIND1, GCN1, CLU, C6, PLG, ATM, PON1, GZMM, DERL1, PDZRN4, F2, IGHG2, CR1, GRAP2,
SERPINA1, AMPD3, KRT9, CR2, CDC45, GC, GARIN5B, APOC2, PF4V1, KRT14, KRT6A, KIAA0232, F7, RYR2, IGKC, SCN5A, IGHG1, PEG3, MYLK3, RANBP3, FN1, ITIH1, TLN2, ITGB5, CST3,
RESF1, PCED1B, C5, HRG, GABBR1, PCDH1, A1BG, NCOA3, ASPM, C1S, SHBG, CACNA1I, SERPING1, AGA, TTN, KRT1, TTR, SPAST, KCNMA1, CROT, VTN, APOE, ONECUT1, PLAG1, ITIH2,
TIAM1, TTPAL, AP4E1, C3, QTRT2, OR2T6, CP, SPTLC2, EXOC6, THRAP3, PPBP, DMD, TRAPPC11, TSC22D1, AMBP, DGKG, APOA1, SH3BP5, OPTN, HBA2, KIAA0753, NLRC4, LAT, LAMC3, HP,
OR3A2, A2M, KRT16, SLC1A5, ETF1, DDB1, SACS, ITIH4, RPA2, KIRREL1, OBSL1, SCAF1, HNF4A, C1R, NPHS1, GFAP, PLA2G4F, FGG, APOA2, KLK3, APOC1, APOA4, CFH, ALB, DICER1,
ADRA1B, RANBP2, CLCA2, TRIM33, C4A, SLC25A13, APOC3, CDCP1, SORBS3, CD5L, ITGA2, ZNF232, JARID2, KRT6B, EPYC, COL6A6, MYL4, CFP, GSN, ST13, FGA, OR8D2, LDB3, CRB1, SLC9A8,
KNG1, PRSS3
